Factor: MGA (MAX dimerization protein MGA)
Organism: Homo sapiens
Source: ChIP-Atlas target genes
Method: ChIP-seq peaks within 1 kb of the transcription start site, averaged over public experiments; at most 1,000 genes are listed

Genes ranked by mean peak score (1000):
DHX40, ATL3, RNF130, ZCCHC7, UTP11, ZCWPW1, MEPCE, HLTF, XKR9, LACTB2, TMED1, VPS29, RAD9B, LEMD3, AIP, ABCA3, FMNL3, ZNF280D, SPOP, SLC7A5, STK25, CCDC126, RPL31, GSR, C10orf88,
ZNF473, VRK3, RFC1, STAG3, GPC2, TASOR, NEK3, EXD1, CHP1, RNF32, RAB4A, CEP295, HDAC2, ZFR, PTPRS, TRIM59, KDM3A, CDIP1, NSUN5, IKZF3, KHSRP, TRIM44, PMVK, AEBP2, EVI5,
ZFYVE27, UBE2Q1, DHDDS, RPA2, SRP19, NADK2, WDR36, PC, PHF20, GPR180, ARFGAP3, LARP1, USP14, EZH1, ZYG11A, ZNF280C, ZNF628, SFT2D2, CDC16, TIMM22, MEX3D, RHBDD1, CDK5RAP3, CKLF-CMTM1, CKLF,
TEX14, RAD51C, HBQ1, AK2, NOC3L, TBCB, POLR2I, TMEM268, HEMK2, RRP1B, HSF2BP, CASP2, MAPK8, DIABLO, RPP25, HES6, ZMAT1, EIF3B, DNAJC11, CSTF3, STEAP1B, RMP64, FAM76A, SGTA, SMPD2,
PPIL6, NPL, SEH1L, CYP2R1, PNPO, PER3, CTSF, PMS2, AIMP2, E2F6, PPFIA4, ELOVL3, MLF1, RIOK2, AATF, CC2D1A, BRME1, GLS2, ALKBH2, USP37, CNOT9, DYRK3, RNF227, PUF60, ANTKMT,
TBC1D15, GNB4, LAGE3, EIF2B3, CNTRL, C5, KIF2A, GGACT, POLE4, RGS16, HNRNPF, RHEB, PAXBP1, SLC33A2, RAMAC, ZNF3, ODC1, GCFC2, EBNA1BP2, CFAP57, TCFL5, L2HGDH, DMAC2L, ZNF75A, TIGD7,
FAM111A, COPS6, NPM1, ADNP, SLC25A36, DCLRE1C, COPS7A, REX1BD, KIF27, PTP4A2, SYCE2, GALK2, COQ8A, MGA, RANBP3, LCLAT1, LRRC8B, SLC37A4, THNSL1, SMIM12, ERRFI1, SMAD2, EPB41L5, ANXA2R, CCDC107,
BCL7C, NFE2L1, LOC112694756, DLGAP4, CPM, MPHOSPH6, RANBP2, AKAP11, RYBP, SCAPER, EZR, TRPC4AP, DGAT2, EEA1, KAT5, ABLIM3, PLLP, PIK3R3, STXBP2, MFF, CERS6, TBC1D13, GDI2, ATP2A1, MTHFD2,
ZNF7, SPHK1, RAB3GAP2, SAE1, TDRKH, PCNA, TMEM106B, GTF3A, USH1G, OTOP2, PDE12, MSL2, ZNF580, ZNF292, SUGCT, MPLKIP, CIMIP6, SNF8, ACAD9, PRKAR1B, TCERG1, RBM28, SMC3, HHIPL1, CCDC85C,
WTAP, SOD2, EFHD1, PGAP2, EPHX2, PPP1R3B, AKAP10, ZBTB35, SLC35A4, APBB3, EPOP, BRWD1, CAND1, KPNB1, TEX30, THAP5, DNAJB9, LAMP1, UBE2S, TAOK2, NFYB, MEAF6, MLLT1, TATDN2, CENPA,
DUSP23, OLA1, CEP131, PPT1, COA3, CNTD1, SPG11, DYNLT4, BTBD19, POLR3G, MBLAC2, TEX15, HLF, NME6, ALG8, CENPS-CORT, CENPS, AGPS, HSPBAP1, DRC4, POGK, NES, URGCP, UBE2D4, TMEM80,
DEAF1, PCCB, CMTR2, TSPO, CPQ, IFT38, NR1D1, OSTM1, ADSS1, TCAIM, MTR, NUP155, MEIOC, DBP, SNAI1, RPP40, FZD9, CHMP3, ZNF783, R3HDM2, CTSH, CCNJ, KIAA1958, HSDL2-AS1, KLHL35,
MAPT, SHC1, CKS1B, SPTY2D1, SUGP2, ARMC6, LUC7L, KCNH4, NUP62, IL4I1, ATF5, DYM, TMEM185B, SCAF11, MOV10L1, NOP14, GRK4, MAJIN, COA7, PODXL2, XYLB, ZSCAN2, CCDC88C, MBNL1, KATNA1,
KLF11, HMGN3, SLC33A1, RPS13, ARHGAP35, NUCLEOLIN, LRRC10B, CCDC83, SRSF1, SETD5, SLC38A1, SKIC3, ARSK, SAYSD1, HSPA9, HOMER1, GTF3C3, URI1, PDIA5, PITPNA, EVL, GOLGA5, SLC49A4, L3HYPDH, JKAMP,
MARVELD1, FOXRED2, HES4, MRFAP1, TTC28, PDE7A, REPIN1, ASH2L, UBE2D2, ZNF438, DERL3, LACC1, CCDC122, C15orf40, CELSR3, SF3A2, PLEKHJ1, TTC21B, SMC1B, RIBC2, HLCS, STARD9, EIF5A2, TSLIG3A, GATAD2A,
ENO1, NAPEPLD, RABGEF1, RPIA, MORC2, MIS12, DERL2, ZNRF2, GOLT1A, IFT140, NRIP3, CNPY3, CAMTA1, COX6A2, TEAD3, MLXIP, TRIM45, SLC44A1, CLCN7, PLEKHG4, STX4, IFT81, TOMM20, TRA2B, KLF9,
SLC25A10, PGAM5, MLH3, WDR89, PDCD2L, SLC2A8, ZNF692, LMCD1, STAT1, ZNF239, MFAP1, B3GALNT2, ZNF84, MEST, ACBD6, ZNF124, EIF4A1, TM9SF1, SYCP2, FAM217B, LRRC24, GPN3, FAM216A, BCL6B, PDIA4,
SPAG4, MZT1, BORA, TMEM109, PEBP1, CPEB1, CDIN1, C3orf52, NMRAL1, HMOX2, THAP7, NHLRC1, TDRD9, FOXK2, TXLNA, SPRYD4, PIMREG, ZFPM1, RNF138, ARHGEF10, G6PC3, TLE3, IRGM, LZTR1, NAV2,
PRORP, PPP2R3C, UNK, PPP3CC, AGBL3, ZCCHC3, ASCL2, SFSWAP, TIGD2, LUC7L3, DNAJA2, PGRMC2, RAD50, USP2, UFSP1, EXOSC5, BCKDHA, TMEM116, ERP29, PSMA1, IL10RA, LTBP4, RNF145, PPM1G, DUSP7,
TBX10, ZNF460, ZNF687, TRIM8, RABGGTA, GCC1, POLI, CCDC6, CHFR, RPS20, DNA2, RAD9A, NBPF1, TEX19, YPEL1, CAPZA2, CENPF, TRAPPC8, DDX56, SLC3A2, GTF3C4, DDX31, SORD, TUBGCP3, CCDC86,
MPDU1, LOC100996842, FAN1, CFDP1, TOMM34, LDHA, BCL7B, B4GALT4, ARMC5, TMX3, DNAH14, CCDC102B, SLBP, PIAS1, ANO10, ABHD5, ZNF22, CUL4A, FAM185A, MCRIP1, CFAP20, PPIH, PPFIA3, C19orf73, FOXN2,
AKR1E2, CYRIB, GCHFR, NXT1, MTERF2, RAP2B, SEPHS2, RHOG, MET, LARS1, CDK5RAP2, AEN, TSLIG1, RBBP4, STX2, SMDT1, ANKRD62, TRAM1, SFT2D3, UCP2, ASPSCR1, USP4, TTC33, AP3M2, SMG1,
PDE3B, CSTF2T, ZC3H8, AGPAT5, KPNA4, FYCO1, SNRPA, ACTMAP, STIP1, KANK1, ZP3, NR2F2, INKA2, SLC7A6OS, PRMT7, RUFY3, PSMD5, CISD1, LZTFL1, VMA21, PUS7, AP1S1, LEKR1, CACYBP, EPM2A,
ABRAXAS1, SLC67A1, POU2F1, HDHD5, TOP1, STT3B, ATP5MC2, MAPK6, UBAP2L, LTAP1, AGGF1, EFCAB13, FAM24B, DHX34, UBAP2, FRG1, SLC12A2, MC1R, GET4, ZNF785, MXD1, NKX3-2, PET117, KAT14, PEDS1-UBE2V1,
PEDS1, ISG20, TPD52L2, DGKE, C17orf67, SNX15, CYB561, TMEM186, PMM2, ZNF566, NUDT3, B4GALT3, DFFA, SNN, CDK5R1, TRMT2A, RANBP1, ZNF232, SREBF1, PIP4P1, MEF2A, ETS2, PUM2, PPIF, PA2G4,
EIF4EBP1, PHLPP1, ESD, PTH2, GFY, PROCA1, MEIOB, ZNF529, PINX1, IMMP2L, HGS, ARL16, POLR1F, ATG16L2, EPB41L4B, CAPN7, GBA1, RPSA, DDX50, SFRP4, INTS3, OTULIN, GTF2A1, ARL17B, ARL17A,
EIF4G3, CCDC28B, LAPTM4B, SNRPD1, CDKN2C, CRELD1, C15orf61, LDHB, RAB8A, SCAND3, DUS3L, ARHGEF3, PPA1, FNIP1, ABCF3, ATAD2, RPL39L, GATM, TTC9C, LONRF3, HNRNPUL2, MARCHF8, METTL2B, CCDC112, TLR5,
HERC3, SUPV3L1, NAGK, FHL2, PLD6, TOLLIP, NRBF2, NAGA, TAGLN2, TADA1, RGCC, ABCC4, PPM1N, HNRNPL, STOM, CTXN1, ZNF37A, PIGW, MYO19, MAP2K7, MSH5, LAMTOR1, RGS2, RTL10, GNB1L,
SLC25A13, TINF2, UBE2V2, PLEKHF2, FAM221A, CCDC146, MLH1, EPM2AIP1, KCNH1, PPID, POLR1B, ARHGAP39, LRP2BP, E2F5, ANKRD37, PWP1, STAT3, ZNF485, PFKFB3, SYNGR4, ADORA2B, PDK2, MCM7, GINS1, FRMD8,
AP4M1, AMN1, NUMBL, GRN, PNPT1, POT1, TMEM97, CNOT1, HINFP, TM7SF3, SDK1, RASAL2, MGST3, DUSP28, ANKMY1, NPRL2, CYB561D2, MRPL45, ETFA, WNT2B, PSMD3, RNF169, LTV1, CYCS, IFT56,
MAP2K2, CAD, PYCR1, TEAD4, CD320, KCTD5, LONP1, FBXL17, CATSPERD, DHX9, VPS16, PCED1A, C1orf74, LIMD1, ERCC6, XRCC5, TELO2, FMR1, CAMLG, TCF25, DCTN4, GLB1L2, BATF3, ASAP1, ZNF644,
C1orf167, ZBTB33, EXOC3, MKRN1, TIMM44, PGCKA1, RNASEH1, SRRM2, PSMD7, EN2, IQCB1, EAF2, SRSF10, AXIN2, RNF2, RNASEH2A, ANAPC7, ILF3, COX20, RIOX2, FAM227B, DTWD1, PTP4A3, NUDT4B, DLD,
RNF149, ABCF1, ARL14EP, GOLGA8A, PDPR, NUDT8, AP3S1, NFX1, ZNF263, SLC60A2, ARPP19, LRIG1, CCDC137, ZNF541, HYLS1, INAFM2, TXNDC16, POLM, GPR137C, PGP, LTBR, ELOVL1, M6PR, KLRG1, GLO1,
ZBTB14, CDK4, NUDCD1, PRELID3A, SOX12, DEPDC7, CCNT1, OCA2, VRK2, PGLS, COLGALT2, HMGCS1, SBNO1, HERC2, DDX1, AP3B2, ZNF57, PARD3B, GP1BB, NDUFAF5, ESF1, TESK2, ADK, PIP4K2A, MEF2D,
INSIG1, NGRN, LAMC3, ZBTB32, PRKDC, MCM4, PSTK, PNPLA8, SLC7A8, SLC25A4, PPIA, LRRC61, ACTR3C, ZFR2, ANKRD36C, TRIM62, AKR1A1, SLC11A2, NUP210, MAZ, RCCD1, KIFC3, SSTR5, NR1D2, NKIRAS1,
HPS5, GTF2H1, WHR1, DYRK4, DXO, DTX4, TNFRSF8, NSD3, RNF4, GNL3L, STARD3NL, PCMTD2, HIF3A, EXPH5, CADM4, ATP6V1B2, CAMSAP1, ZSCAN5A, PPM1B, NOD2, MESP2, ADI1, IP6K1, ANKEF1, PRRC2B,
HCRT, ACVR1B, CLN6, RCOR3, AVPI1, PLK3, KASH5, RPS11, ITPRID2, RBM18, MRRF, GOLIM4, AMZ2, PRPF3, WDR81, SLC35D4, CTDSPL, SEC14L1, HNF4G, STXBP3, PAXX, NUAK2, CWC25, DYNLRB2, NCAPG,
XK, FASN, WHRN, SIGMAR1, C2CD5, RAP1A, BUB3, HDAC4, ASAH1, DRAM1, CDK20, TRPM7, INO80C, ING5, C1orf226, GOPC, GABPB1, EBAG9, MVK, TRAP1, HIRIP3, ANKRD18A, PNMA1, TRIM37, DNPH1,
EMC2, LIPG, RGMB, ZNF771, GNPNAT1, TBL1X, ESYT3, SLC39A4, PTGES3, UBR4, ASPH, MNS1, SHQ1, SOCS5, PHC2, CSRP1, FANCL, ARHGDIA, MIS18BP1, NGLY1, NDUFB2, ULBP1, EEF1AKMT1, TMEM70, GAS2L3,
SH3YL1, AP3S2, ACP1, GXYLT1, B3GAT3, TOMM5, GAGE12F, MRPL24, SIMC1, SLC35B3, SIRT1, RASL11B, RSPH3, POLE2, ARLN, PMPCA, ENTR1, DGCR8, ATOH7, LRRC8D, IVNS1ABP, SULT6B1, CEBPZOS, SNX19, HNRNPDL
